ASAP complex
Homo sapiens, miEAA, miRPathDB GO Cellular component mature

microRNAs (2):
- hsa-miR-221-3p
- hsa-miR-324-5p
